Saethre-Chotzen syndrome
Drosophila melanogaster, Alliance of Genome Resources disease annotations

An acrocephalosyndactylia that has material basis in a genetic mutation in the TWIST1 gene which results in premature fusion located in skull.

Identifier: DOID:14768
Synonyms: acrocephalosyndactylies, type 3; acrocephalosyndactylies, type III; acrocephalosyndactyly III; acrocephalosyndactyly type III; ACS3; ACS III
Parent terms: is a autosomal dominant disease; is a acrocephalosyndactylia
Evidence codes: IEA electronic annotation

Associated genes (3):
- htl (heartless): implicated via orthology, IEA based on FGFR2 (Hsa)
- btl (breathless): implicated via orthology, IEA based on FGFR2 (Hsa)
- twi (twist): implicated via orthology, IEA based on TWIST1 (Hsa), Twist1 (Mmu), hlh-8 (Cel)
